Set: liver disease, alcoholic
Species: Homo sapiens
Database: Harmonizome dataset GAD Gene-Disease Associations
Description: disease cluster belonging to disease group other (Genetic Association Database)
Set type: disease
Association: gene-disease associations curated from genetic association studies
Measurement: genetic association by data aggregation from genome-wide association and other genetic association studies

Genes (11):
IL10 CD14 GSTT1 ALDH2 TNF GSTM3 SOD2 GSTP1 GSTA1 GSTM1 CTLA4
